GO term: adrenergic receptor binding
Species: Mus musculus
Database: Gene Ontology annotations
Description: Binding to an adrenergic receptor.
Identifier: GO:0031690
Parent terms: is a G protein-coupled receptor binding
Child terms with annotated genes: alpha-1A adrenergic receptor binding (2); alpha-1B adrenergic receptor binding (2); alpha-2A adrenergic receptor binding (4); alpha-2B adrenergic receptor binding (1); alpha-2C adrenergic receptor binding (2); beta-1 adrenergic receptor binding (4); beta-2 adrenergic receptor binding (10); beta-3 adrenergic receptor binding (2)
Aspect: molecular function
Evidence codes: ISO sequence orthology; ISS sequence or structural similarity

Genes annotated directly (1):
- C1qbp (complement component 1, q subcomponent binding protein): enables, ISS; ISO

Further genes annotated to more specific terms (22):
- Adra2a (adrenergic receptor, alpha 2a)
- Adra2c (adrenergic receptor, alpha 2c)
- Adrb1 (adrenergic receptor, beta 1)
- Adrb3 (adrenergic receptor, beta 3)
- Akap5 (A kinase anchor protein 5)
- Aplp1 (amyloid beta precursor like protein 1)
- Arrb1 (arrestin, beta 1)
- Arrb2 (arrestin, beta 2)
- Arrdc3 (arrestin domain containing 3)
- Bdkrb2 (bradykinin receptor, beta 2)
- Dlg4 (discs large MAGUK scaffold protein 4)
- Gnas (GNAS complex locus)
- Gria1 (glutamate receptor, ionotropic, AMPA1 (alpha 1))
- Magi2 (membrane associated guanylate kinase, WW and PDZ domain containing 2)
- Nedd4 (neural precursor cell expressed, developmentally down-regulated 4)
- Nherf1 (NHERF family PDZ scaffold protein 1)
- Pde4d (phosphodiesterase 4D, cAMP specific)
- Ppp2ca (protein phosphatase 2 (formerly 2A), catalytic subunit, alpha isoform)
- Prkar2a (protein kinase, cAMP dependent regulatory, type II alpha)
- Rapgef2 (Rap guanine nucleotide exchange factor (GEF) 2)
- Sh3gl1 (SH3-domain GRB2-like 1)
- Uchl1 (ubiquitin carboxy-terminal hydrolase L1)
